Relations of Homo sapiens DLGAP2 in curated interaction databases, through Pathway Commons

DLGAP2 interacts with ABI2 (IntAct/BioGRID) [PMID 32296183]; ABL1 (IntAct) [PMID 17474147]; ADRB1 (HPRD) [PMID 11700307]; ATXN3 (IntAct) [PMID 32814053]; CASK (BioGRID) [PMID 33961781]; CNKSR2 (HPRD) [PMID 12390249]; CRK (IntAct) [PMID 17474147]; CTSD (IntAct) [PMID 32814053]; CYSRT1 (IntAct/BioGRID) [PMID 32296183]; DGCR6 (IntAct/BioGRID) [PMID 24722188]; DLG1 (BioGRID) [PMID 33961781]; DLG2 (IntAct/BioGRID) [PMID 32296183]; DLG3 (IntAct/BioGRID) [PMID 32296183, 33961781]; DLG4 (BioGRID/HPRD) [PMID 9115257, 9286858]; DLGAP1 (HPRD) [PMID 9221768]; DLGAP4 (BioGRID) [PMID 33961781]; FYN (IntAct) [PMID 17474147]; GRB2 (IntAct) [PMID 17474147]; GRK5 (HPRD) [PMID 11700307]; GRN (IntAct) [PMID 32814053]; KIF1B (IntAct) [PMID 32814053]; KRT40 (IntAct/BioGRID) [PMID 25416956, 29892012]; KRTAP4-2 (IntAct/BioGRID) [PMID 25416956]; LRRC7 (HPRD) [PMID 12390249]; MAGI2 (IntAct/BioGRID) [PMID 32296183].
DLGAP2 interacts with MPP7 (BioGRID) [PMID 33961781]; NCK1 (IntAct) [PMID 17474147]; NLGN4X (HPRD) [PMID 11368788]; NOS1 (HPRD) [PMID 10824095]; PIK3R1 (IntAct) [PMID 17474147]; PLCG1 (BioGRID) [PMID 33961781]; SHANK2 (BioGRID) [PMID 10527873]; SHANK3 (IntAct/BioGRID) [PMID 10527873, 21653829]; SORBS2 (HPRD) [PMID 10521485]; SORBS3 (BioGRID) [PMID 33961781]; SRC (IntAct) [PMID 17474147]; TSPOAP1 (BioGRID) [PMID 24722188]; UBASH3B (IntAct/BioGRID) [PMID 32296183]; USO1 (BioGRID) [PMID 33961781]; WFS1 (IntAct) [PMID 32814053].